Congenital nephrotic syndrome, Finnish type ORPHA:839
Homo sapiens, Enrichr library Orphanet Augmented 2021

Set type: genes associated with a disease
Resource: http://www.orphadata.org/

Genes (101):
- NPHS2 (NPHS2 stomatin family member, podocin)
- CFC1 (cryptic, EGF-CFC family member 1)
- IGSF1 (immunoglobulin superfamily member 1)
- UNC5D (unc-5 netrin receptor D)
- CASR (calcium sensing receptor)
- MCF2L2 (MCF.2 cell line derived transforming sequence-like 2)
- ZBTB8B (zinc finger and BTB domain containing 8B)
- SSTR2 (somatostatin receptor 2)
- LIN28A (lin-28 RNA binding posttranscriptional regulator A)
- AP3B2 (adaptor related protein complex 3 subunit beta 2)
- GRM4 (glutamate metabotropic receptor 4)
- DACH2 (dachshund family transcription factor 2)
- TMEM145 (transmembrane protein 145)
- CHRNA7 (cholinergic receptor nicotinic alpha 7 subunit)
- MGAT4C (MGAT4 family member C)
- UNC79 (unc-79 subunit of NALCN channel complex)
- UNC13A (unc-13 homolog A)
- TRPC7 (transient receptor potential cation channel subfamily C member 7)
- STRC (stereocilin)
- CHRNB4 (cholinergic receptor nicotinic beta 4 subunit)
- KCNK3 (potassium two pore domain channel subfamily K member 3)
- PRKCG (protein kinase C gamma)
- RIMS2 (regulating synaptic membrane exocytosis 2)
- AMER3 (APC membrane recruitment protein 3)
- SGSM1 (small G protein signaling modulator 1)
- CPT1C (carnitine palmitoyltransferase 1C)
- GNG4 (G protein subunit gamma 4)
- PCDH11X (protocadherin 11 X-linked)
- HAP1 (huntingtin associated protein 1)
- MAST1 (microtubule associated serine/threonine kinase 1)
- RTBDN (retbindin)
- TTLL6 (tubulin tyrosine ligase like 6)
- SLC29A4 (solute carrier family 29 member 4)
- PCDHA9 (protocadherin alpha 9)
- SEZ6 (seizure related 6 homolog)
- PRLHR (prolactin releasing hormone receptor)
- PDE4C (phosphodiesterase 4C)
- ATCAY (ATCAY kinesin light chain interacting caytaxin)
- KCNH6 (potassium voltage-gated channel subfamily H member 6)
- GABRB3 (gamma-aminobutyric acid type A receptor subunit beta3)
- ADGRG2 (adhesion G protein-coupled receptor G2)
- WIPF3 (WAS/WASL interacting protein family member 3)
- PNLIPRP1 (pancreatic lipase related protein 1)
- IGDCC3 (immunoglobulin superfamily DCC subclass member 3)
- SCG3 (secretogranin III)
- CELA2A (chymotrypsin like elastase 2A)
- PCDHA4 (protocadherin alpha 4)
- SCN3B (sodium voltage-gated channel beta subunit 3)
- CATSPERG (catsper channel auxiliary subunit gamma)
- SYP (synaptophysin)
- COL9A1 (collagen type IX alpha 1 chain)
- SLC8A2 (solute carrier family 8 member A2)
- CACNA1B (calcium voltage-gated channel subunit alpha1 B)
- SLC22A8 (solute carrier family 22 member 8)
- DCX (doublecortin)
- USH1C (USH1 protein network component harmonin)
- GFY (golgi associated olfactory signaling regulator)
- NEUROD1 (neuronal differentiation 1)
- VWA5B1 (von Willebrand factor A domain containing 5B1)
- LRRTM4 (leucine rich repeat transmembrane neuronal 4)
- KIRREL2 (kirre like nephrin family adhesion molecule 2)
- ZFR2 (zinc finger RNA binding protein 2)
- SYT5 (synaptotagmin 5)
- CCDC27 (coiled-coil domain containing 27)
- GJD2 (gap junction protein delta 2)
- CLDN19 (claudin 19)
- CHGB (chromogranin B)
- SLC30A8 (solute carrier family 30 member 8)
- XKR4 (XK related 4)
- RBFOX3 (RNA binding fox-1 homolog 3)
- TMEM266 (transmembrane protein 266)
- MAP3K15 (mitogen-activated protein kinase kinase kinase 15)
- NPHS1 (NPHS1 adhesion molecule, nephrin)
- DDX25 (DEAD-box helicase 25)
- ZNF385C (zinc finger protein 385C)
- LHFPL4 (LHFPL tetraspan subfamily member 4)
- CTRC (chymotrypsin C)
- KSR2 (kinase suppressor of ras 2)
- RNFT2 (ring finger protein, transmembrane 2)
- FAM227A (family with sequence similarity 227 member A)
- HCN4 (hyperpolarization activated cyclic nucleotide gated potassium channel 4)
- OTOG (otogelin)
- EPHA8 (EPH receptor A8)
- FBN3 (fibrillin 3)
- CELF5 (CUGBP Elav-like family member 5)
- KCNN1 (potassium calcium-activated channel subfamily N member 1)
- FLVCR1 (FLVCR choline and heme transporter 1)
- EPHA10 (EPH receptor A10)
- SYT13 (synaptotagmin 13)
- CACNA1A (calcium voltage-gated channel subunit alpha1 A)
- NAT16 (N-acetyltransferase 16 (putative))
- DPYSL5 (dihydropyrimidinase like 5)
- NANOG (Nanog homeobox)
- APLP1 (amyloid beta precursor like protein 1)
- UMOD (uromodulin)
- MYO15A (myosin XVA)
- SVOP (SV2 related protein)
- IAPP (islet amyloid polypeptide)
- POU6F2 (POU class 6 homeobox 2)
- PCDHA10 (protocadherin alpha 10)
- TLCD3B (TLC domain containing 3B)
